Disease: angiosarcoma
Species: Xenopus laevis
Database: Alliance of Genome Resources disease annotations
Description: A vascular cancer that derives from the cells that line the walls of blood vessels or lymphatic vessels.
Identifier: DOID:0001816
Synonyms: angiosarcomas; hemangiosarcoma; hemangiosarcomas
Parent terms: is a sarcoma; is a vascular cancer
Child terms with annotated genes: breast angiosarcoma (6)
Evidence codes: IEA electronic annotation

Associated genes (7):
- kcnn4.L (potassium channel, calcium activated intermediate/small conductance subfamily N alpha, member 4 L homeolog): marker via orthology, IEA based on KCNN4 (Hsa) | implicated via orthology, IEA based on KCNN4 (Hsa)
- kcnn4.S (potassium channel, calcium activated intermediate/small conductance subfamily N alpha, member 4 S homeolog): marker via orthology, IEA based on KCNN4 (Hsa) | implicated via orthology, IEA based on KCNN4 (Hsa)
- myc.L (MYC proto-oncogene, bHLH transcription factor L homeolog): implicated via orthology, IEA based on MYC (Hsa)
- myc.S (MYC proto-oncogene, bHLH transcription factor S homeolog): implicated via orthology, IEA based on MYC (Hsa)
- ptprb.L (protein tyrosine phosphatase, receptor type B L homeolog): implicated via orthology, IEA based on PTPRB (Hsa)
- ptprb.S (protein tyrosine phosphatase, receptor type B S homeolog): implicated via orthology, IEA based on PTPRB (Hsa)
- stat3.L (signal transducer and activator of transcription 3 gene 1 L homeolog): implicated via orthology, IEA based on STAT3 (Hsa)

Further genes annotated to more specific terms (4):
- kdr.L (kinase insert domain receptor L homeolog)
- kdr.S (kinase insert domain receptor S homeolog)
- pik3ca.L (phosphatidylinositol-4,5-bisphosphate 3-kinase catalytic subunit alpha L homeolog)
- pik3ca.S (phosphatidylinositol-4,5-bisphosphate 3-kinase catalytic subunit alpha S homeolog)
